Relations of Homo sapiens SERTAD4-AS1 in curated interaction databases, through Pathway Commons

SERTAD4-AS1 interacts with TNIP2 (BioGRID) [PMID 27609421].